GO term: nuclear membrane reassembly
Species: Candida albicans SC5314
Database: Gene Ontology annotations
Description: The reformation of the nuclear membranes following their breakdown in the context of a normal process.
Identifier: GO:0031468
Parent terms: is a membrane assembly; is a nuclear membrane organization
Child terms with annotated genes: mitotic nuclear membrane reassembly (1)
Aspect: biological process
Evidence codes: IBA biological aspect of ancestor

Genes annotated directly: involved in, IBA (4):
- CAALFM_C405160CA (uncharacterized protein)
- CTA1 (Cta1p)
- SHP1 (protein phosphatase regulator)
- SNF7 (ESCRT-III subunit protein)

Further genes annotated to more specific terms (1):
- VPS4 (AAA family ATPase)
